# caudal vertebral fusion

Organism: Mus musculus (genes given as human orthologs)
Source: Harmonizome dataset MPO Gene-Phenotype Associations
Set type: phenotype
Association: gene-phenotype associations from phenotyping studies of knockout mice
Measurement: association by various assays depending on phenotype

the union of one or more caudal vertebrae into a single structure in species where this does not normally occur (Mammalian Phenotype Ontology, MP_0004619)

Genes (12):
ANKRD13A, AXIN1, CPAP, DMRT2, FGF3, FGFR2, LRP6, NRARP, PPP5C, ROR2, RPL24, RPL38

Link: http://www.informatics.jax.org/searches/Phat.cgi?id=MP:0004619
